# heparin proteoglycan catabolic process

Organism: Mus musculus
Source: Gene Ontology annotations
Aspect: biological process
Evidence codes: IDA direct assay; IEA electronic annotation; IMP mutant phenotype; ISO sequence orthology

The chemical reactions and pathways resulting in the breakdown of heparin proteoglycans, which consist of a core protein linked to a heparin glycosaminoglycan. The heparin chain is composed of the repeating disaccharide unit beta-(1,4)-N-acetyl-D-glucosamine-alpha-(1,4)-hexuronic acid, the former being either sulfated or deacetylated on its amino group as well as sulfated on one of its hydroxyl groups and the latter being a mixture of sulfated and nonsulfated D-glucuronic and L-iduronic acids. Heparin is similar to heparan sulfate but it contains more N-sulfate and O-sulfate groups.

Genes annotated directly (1):
- Idua (iduronidase, alpha-L): acts upstream of or within, IDA PMID:19751987; IMP PMID:19751987; IMP PMID:19834056; IMP PMID:21873421; 1 more | involved in, IEA

Identifier: GO:0030211
Synonyms: heparin breakdown; heparin catabolism; heparin degradation
Parent terms: is a proteoglycan catabolic process; is a heparin proteoglycan metabolic process
